Organism: Homo sapiens
Source: DisGeNET, all sources
Class: Sign or Symptom

Score below 0.1, mostly text-mined (9):
- CCR5 (C-C motif chemokine receptor 5)
- FCGR1A (Fc gamma receptor Ia)
- FCGR1BP (Fc gamma receptor Ib, pseudogene)
- FGF2 (fibroblast growth factor 2)
- FGFR1 (fibroblast growth factor receptor 1)
- OPRM1 (opioid receptor mu 1)
- MAPK1 (mitogen-activated protein kinase 1)
- CCL17 (C-C motif chemokine ligand 17)
- TRPV1 (transient receptor potential cation channel subfamily V member 1)

Disease: Arthritis Pain
UMLS: C4317006
